# cardiolipin phospholipase D activity

Organism: Mus musculus
Source: Gene Ontology annotations
Aspect: molecular function
Evidence codes: IBA biological aspect of ancestor; IEA electronic annotation; ISO sequence orthology; ISS sequence or structural similarity

Catalysis of the reaction: a cardiolipin + H2O = a 1,2-diacyl-sn-glycero-3-phospho-(1'-sn-glycerol) + a 1,2-diacyl-sn-glycero-3-phosphate + H(+).

Genes annotated directly (1):
- Pld6 (phospholipase D family member 6): enables, ISS; IBA; IEA; ISO

Identifier: GO:0035755
Parent terms: is a D-type glycerophospholipase activity
